Organism: Macaca mulatta
Source: Gene Ontology annotations
Aspect: biological process
Evidence codes: IBA biological aspect of ancestor

Genes annotated directly (3):
- NOP10 (NOP10 ribonucleoprotein): involved in, IBA
- DKC1 (dyskerin pseudouridine synthase 1): involved in, IBA
- NHP2 (NHP2 ribonucleoprotein): involved in, IBA

GO term: snRNA pseudouridine synthesis
The intramolecular conversion of uridine to pseudouridine in an snRNA molecule.
Identifier: GO:0031120
Parent terms: is a pseudouridine synthesis; is a snRNA modification
